Organism: Caenorhabditis elegans
Source: WormEnrichr library GO Biological Process AutoRIF
Set type: genes linked to the term through PubMed papers that mention both

Genes (49):
atf-6, atfs-1, C25G6.3, chn-1, clpp-1, cox-5B, daf-16, daf-2, daf-28, daf-7, disl-2, dve-1, ero-1, exos-3, F46C5.9, gcn-2, hpl-2, hsf-1, hsp-4, icd-1, jamp-1, lig-4, lin-13, lin-35, mdt-15,
mev-1, nuo-6, octr-1, pek-1, pgp-3, rnst-2, ruvb-2, sel-1, sel-11, skr-5, slc-25A37, smg-1, smg-4, smg-6, spr-4, tiar-2, ubc-18, ubc-20, ubc-22, ubq-1, ucr-11, unc-30, xbp-1, xpb-1

Gene list: response to misfolded protein (GO:0051788)
